Organism: Mus musculus
Source: miEAA, GO Annotations indirect mature

microRNAs (28):
mmu-miR-1938, mmu-miR-207, mmu-miR-362-3p, mmu-miR-129-5p, mmu-miR-295-3p, mmu-miR-124-3p, mmu-miR-1896, mmu-miR-105, mmu-miR-546, mmu-miR-291a-3p, mmu-miR-302a-3p, mmu-miR-294-3p, mmu-miR-5125, mmu-miR-467f, mmu-miR-712-5p, mmu-miR-467b-5p, mmu-miR-466i-3p, mmu-miR-201-5p, mmu-miR-19b-3p, mmu-miR-29a-3p, mmu-miR-343, mmu-miR-302d-3p, mmu-miR-3110-5p, mmu-miR-1894-5p, mmu-miR-122-5p,
mmu-miR-466f-3p, mmu-miR-302b-3p, mmu-miR-329-3p

microRNA set: positive regulation of cholesterol storage (GO:0010886)
